Transcription factor: RXRA (retinoid X receptor alpha)
Organism: Homo sapiens
Source: TFLink, small- and large-scale evidence (part 3 of 5)

Targets, continued:
P4HA1, CLSPN, ATP1A1, ITGB6, ZNF852, CXCL3, CFAP69, FGF5, CYREN, ARHGAP19, ADA2, ISL1, GON7, ZDHHC4, TBC1D13, ACOT11, HOXA9, TFE3, TLCD4, SOS1, PPFIA3, SLC26A11, TNPO1, INTS6, NCKAP1,
ASIC3, SLC30A3, NELFE, GGA3, DOC2B, LAMA2, GLRX5, HAUS3, MARCHF6, NR2C1, LIX1L, INTS6L, TMCC2, SCARB2, HBM, DNAAF3, DIP2C, PGAP3, MIOS, HSPA13, TMED1, FAM76A, KLF5, UCKL1, C1orf232,
MKRN1, CBLC, HMX1, ATP8B4, BHLHE41, ZNF207, B4GALT1, EIF1AD, HAPLN1, WAC, GEMIN5, SLC4A8, TMEM230, EIF3I, ADAP1, AKTIP, PSMD3, ACVR1C, DUSP6, DCP1A, RGMA, FN3K, PLPPR2, ITGA10, EDC4,
CASP3, FSAF1, PRKRIP1, SEPTIN6, LRIF1, MROH8, BTAF1, BRIP1, UQCRC1, UBL3, RPS5, SF3B1, CLDN6, CDC45, LDB3, LANCL2, OLA1, SGPP1, RECQL4, ZNF121, MAP3K21, CHPF, SERPINH1, INAFM1, KHK,
SYNJ2BP-COX16, PALM2AKAP2, DYNC1I2, OTUB2, DST, SDHC, UBOX5, CERCAM, TMEM177, SRF, PRDM12, H2BC13, TMEM186, TRNT1, RIPPLY3, SARAF, SETD1B, ABR, PXMP2, MRPS18B, APOBEC3D, PRMT2IP, CYTIP, PEA15, HSPA8,
ITGA2, CATSPERG, SMIM17, GALNT6, NR1H4, G3BP2, CD320, CYTH1, H2BC11, GATA4, PABPC4, CSF1R, DNAJC7, NLRP14, PTX3, PLEKHA2, FDX1, SPTBN5, SUN2, PKM, TYW1B, FAM76B, CLDN18, UBL5, FAM133B,
LGALS2, EIF6, LDLR, CEACAM19, COPS6, TOR3A, ZNF254, PELP1, PGRMC2, ZFAND6, MBP, PGPEP1, WBP2, ZNF471, TFCP2L1, DLEU7, OCC1, CPB2, RHBDD2, TRIM59, CROCC, SYT1, CFAP276, LYPD1, XRCC6,
NOS2, ATP5F1E, PLB1, FBXO15, EPB41L4B, MMS22L, TG, SLC26A1, COL4A4, OVCA2, SEMA3B, TRAJ12, SMC3, LACC1, ARFGAP3, SPAG16, EPB41L4A, RCOR3, CYB5A, IRF4, QKI, PDPN, ALAS1, SNX6, GK2,
ULBP1, BSDC1, KCTD20, IGLV3-19, GC, EIF2B1, MRGPRF, CATSPERQ, PNKP, ANKRD7, OSBPL3, C8orf48, VSIG2, KBTBD7, SCARA3, TMED10, NLK, CST9, GDPGP1, ZNF541, FRAT2, MCRIP2, UFSP2, DMWD, NUAK1,
PIGN, C1GALT1C1, TEX30, SEMA4D, TYRO3, FAM32A, HSH2D, ABI1, LRRC8D, CGGBP1, ADIPOQ, CFAP184, TYW1, TRHDE, RPL32, CEP131, MBLAC1, CTBP2, DIMT1, PNPLA2, SGK1, DNAJB9, HMG20B, LAP3, DCAF17,
SETD7, SLC25A12, COL25A1, PCDH1, SBK2, INSIG2, JCAD, C3, LBP, ALPK1, EDEM1, SLC25A27, PATL2, EIF3M, RFLNB, CD47, PSAPL1, C1QL1, FOXK1, RNF40, H3-4, ITGAL, RTN4RL1, IGFBP4, CENPV,
SH2D2A, OR8A1, OXCT1, SEMA3A, RPL36A, METTL4, MSL3, MLST8, QSOX2, EPC1, MCAM, KCNAB3, REV1, GABRG3, C6orf52, ADGB, CBLL1, NUDT9, DHCR24, TERF2IP, RAB3IP, MAFF, PARN, TPSG1, ZFP42,
CXCR3, DAB2, OXR1, MED27, ITPA, UTRN, POLR1D, ACTB, SCAF11, PFDN2, LRRN1, SLC71A2, NT5DC1, ZNF808, PNPT1, ADAMTS12, ZNF584, CUTA, RAVER1, MARCHF7, SLC35A4, SENP1, ZNF789, RNF123, TNFRSF10C,
BTK, TMEM158, ZNF35, PDSS1, SH2B3, CASP8, MAP4K3, CASK, CLASRP, MEF2D, KCNC2, TRAV8-6, TRMT10C, ABHD2, ZSWIM8, NR4A1, HAUS7, NDUFA2, PCBD2, SLC16A10, SIRAL2, ZNF559, LILRB4, ARL2-SNX15, FIGNL1,
CIAPIN1, DRAM1, CHMP2A, MYO1C, SOCS3, KIAA1328, KNL1, ADAM15, TEX48, GTF2A1, CD200, HAP1, ZNF829, RTN4RL2, GBE1, WSCD1, CIITA, PPIF, ECI1, FARSB, HNRNPA3, TULP3, SCML4, EFNA1, TTLL10,
GLCE, CCDC121, TRIL, TAP2, HNRNPH2, COX7A2L, RAB3B, TXNDC12, CNTN2, DARS2, IGSF6, ACAP2, ZNF132, CFAP36, COA3, LACTB2, KDM4C, OXT, MICU1, MSC, CFL2, CTNNB1, DLG3, CCDC198, KNG1,
STAT4, TBCEL, LRRC9, PLK3, FBP1, ZNF677, SLC4A1AP, BCAS3, GMPPB, HSPA9, COA8, IFI30, RNFT1, SNAP23, RGS19, CCDC24, RBBP7, ORAI2, ASMTL, SLC29A4, BEND5, TRIM38, IL2RB, DOC2A, MAPRE2,
SUPT3H, CCDC125, SLC41A2, ALLC, JSRP1, OCEL1, SEMA7A, ISG20, ZNF827, ANAPC15, SRGAP3, ZSWIM9, RITA1, RRN3, AASDH, ZNF667, CCND1, SBF1, ANKRD2, RSBN1L, EPM2AIP1, ARV1, SYMPK, CHD3, MSMO1,
FOXRED1, RTL8B, SMIM14, IPO11, JAKMIP3, SF3B6, EEF1D, PRR11, LRIG2, LIAT1, ZNF780B, PPP1R15A, USP47, NCR3LG1, ARFIP1, HDGFL1, ZDHHC5, STAM, RBM14, BDKRB1, TMEM74B, STEAP3, ZNF256, AHNAK2, C1orf162,
ARHGEF37, ADAMTS10, DHX36, CRYBG2, NBEAL2, WDR26, ETAA1, FDX2, MERTK, ZNF407, CCDC138, FMO3, SLC6A19, FAM174B, GGA1, ZNF189, INPP4B, CTTNBP2NL, AKIRIN1, CRAMP1, CNEP1R1, ESF1, GRIP1, LYST, ISCU,
TDRD12, TJP1, SLC25A26, MAF, DNAAF1, GSTM5, EFCAB6, DDX4, NEURL4, ADAD1, RPGR, TMSB10, LPP, ACO1, VASN, EPHX3, CRYZL1, HMGN4, YIPF5, PEAR1, ZFP90, SLAMF8, C6orf47, C1QTNF1, C1orf94,
NADSYN1, UNC13A, GAD2, ACTR8, TRAF4, SCMH1, PRTN3, NT5DC4, MRS2, SLC25A47, DIAPH3, PRMT1, MISO1, FAM181A, FTSJ1, MIPOL1, KCNQ4, PDYN, SEMA4F, PYCR1, DUOX2, IL6ST, JAM2, SLC28A2, LVRN,
FKBP5, SND1, RUFY3, NDUFAF6, DUSP5, PLEK2, OSGEP, NCAPH2, GLIPR1L1, TSPYL4, TRUB1, HS3ST5, SLC7A10, TBC1D1, TFPT, TAF6L, NPC1, ZNF575, ANKRD13C-DT, TRIM65, SNX18, TRMT13, MACIR, VPS25, KCP,
CDC42EP4, NOL10, SLC35B4, CEP192, SV2B, CIT, P3H4, SLCO4A1, PIERCE1, PCYOX1, GTF2I, SUGCT, YWHAZ, TLR4, GRB2, PLEKHO2, FNDC1, MPPED2, RAB11FIP4, POMT1, CPPED1, TLL2, TMPRSS2, PRSS51, CYP27C1,
AKR1E2, BLOC1S4, GATD3B, TNFRSF1B, MRPL51, TEX50, ZNF528, RETREG1, ABCC8, WDCP, STX16-NPEPL1, VPS54, NDST2, SIL1, CDKN2D, TCERG1, UCN, MRPS18A, XPO7, NOAZFP, GPR158, FAM20C, PAK6, GRIK4, MRPS27,
ZSCAN22, HSCB, GNG4, ECM2, DNASE2B, DHX35, DDX21, SPIN3, UBA5, APOH, TESPA1, APEX2, FFAR2, RBBP8, CRYGC, EDEM3, SPOCK2, CELF1, KNSTRN, USP33, HSPA1A, EPOR, TIPIN, GPSM1, ZNF668,
PLA2G2E, RTL9, PPP2R5A, SWAP70, LRATD1, HTR7, RILP, GRIN3A, TTC33, TOMM34, BTN2A2, ITGA4, FBXO3, ABCC12, FBXO48, TRIM11, SIPA1L1, TFG, RO60, MKI67, CCDC43, ANP32A, ADAD2, CCNC, ELMOD1,
SLF1, NDOR1, NOCT, COL9A3, TBX15, DDI2, CTXN2, TMEM200C, SMIM35, CEP250, LZTS2, NBPF1, MFSD11, STRADB, RNF2, PKD2, SUSD2, SERGEF, C6orf120, PLEKHG6, TOR2A, PRR5-ARHGAP8, SLC23A3, ZBTB6, ZNF343,
DCTN1, ZBTB5, NT5M, MROH2A, DRC9, TLX2, PKN1, MRPL17, DXO, FEZF2, IGLV6-57, IER3IP1, MMRN2, SMOC2, OXNAD1, DROSHA, RAMAC, NDUFAF1, MGST3, FOSB, LINC02694, NIM1K, FAM177B, MAGI3, NAALAD2,
ENPP4, MORF4L1, SH3GLB1, WTAP, GCA, YWHAH, GORASP1, SERTAD3, C1QTNF5, CTDSP1, HEATR1, PRDX5, SRPK1, ZNF90, PEX11G, ZNF175, OSGIN1, PIGL, FYCO1, HMBOX1, MROH6, TANC1, NFATC2IP, RARA, USP3,
IYD, ATP5MF-PTCD1, DYRK1B, SLC39A11, SMYD3, QSOX1, PKP4, TGM4, TCF12, XPNPEP2, CLN8, AFM, NUP37, OMG, BCKDK, CORIN, ACOT13, PVR, DHODH, WFIKKN1, ENTPD8, SHC4, C8A, URGCP-MRPS24, ATP6V1E1,
AEBP1, ALOX15, PCBP1, ARMC6, CD101, WASF3, PSME4, MAP4K5, C12orf42, TXN, MMUT, DDX1, SHPRH, FBXL12, ZNF552, PPP1R3E, SACM1L, HAS2, TAGLN3, ICE1, HYCC1, UBE2Q2, SPHK1, EDAR, CASP10,
VPS29, CDKL4, TPRG1, ST8SIA6, SPRYD7, DDX52, VXN, GJC2, MYL11, SRR, OTUB1, CILK1, ZNF569, SLC52A1, NEK2, MAP3K3, BCL2L12, SOWAHB, CSAD, NUP85, S100A6, EXD1, RAB5C, PLEKHG3, ZNF408,
AFAP1L2, MRPL30, ARHGAP28, SS18L2, MZB1, TOPAZ1, CCBE1, SIDT2, ACD, INPP5F, FAM171B, ERBB2, NT5E, BOK, CNTROB, MXI1, TOR1B, RUSC2, RDH10, SERPINC1, MINK1, CARM1, ELMO3, MAPK15, TRPT1,
ITM2B, DNAI2, MTUS1, LRRC24, ANKRD34A, ZNF844, RBMS3, NOL7, CLXN, SUZ12, NAALADL1, ASB2, GSDMC, BCDIN3D, ANAPC13, PRSS36, ABL1, ADRA1B, CXorf58, RABEPK, PIN1, ANKRD22, ULBP2, DNER, SLC25A24,
ZNF493, CALML4, SUMF1, SNCAIP, STEEP1, CDH23, TUBG1, TBC1D17, MRPL20, FHL1, RORA, ANKFY1, HEG1, UBE3A, ASPA, RHOH, SAMD4B, TRIM62, CDK10, UBXN2A, CRTAP, TMEM163, ZFP69B, TMEM86A, CLEC10A,
CDH1, ULK1, TRAPPC8, ZC3HAV1, GNAZ, TOMM22, COX6C, NIPSNAP3B, FZD3, FRMD5, ADPRH, FAM228B, CCDC137, MRM3, ZNF787, ZWILCH, TMEM59, C1D, USP12, COMMD10, GLT8D2, ATM, MSH5, NRIP1, DDX47,
CNGA3, PLEKHD1, KIF1C, SEC61B, ZNF384, CHAC2, TRAPPC6B, UBE2W, GPANK1, LYPD5, ZNF622, TOMM40, HGH1, GLO1, CCDC180, MCM7, LHFPL4, ZNF507, TRAF6, GPR78, LYVE1, IFT172, SYNRG, SLC25A11, CREG1,
ISL2, SMYD5, B2M, NEUROG2, COMMD1, SEBOX, TMLHE, ERC1, LRP1, PIAS1, CRIP3, HORMAD1, RBM22, ISCA2, TICRR, OLFML2B, TMEM198, KCND2, TBC1D5, TMEM9, MPC1, GZF1, NOL12, FOXA1, PAFAH1B2,
UCN2, ZNF491, EWSR1, SDHAF4, GPR61, CASP2, DOCK11, MAP3K4, RBM4B, FTSJ3, TRAPPC3, PI4K2B, JMJD8, EEF1B2, DCAF5, TSC22D4, PPP1R9B, DNMT3A, MINPP1, PIGR, TP53I3, NOM1, AFG2B, PDXDC1, UACA,
CXCR2, CDK2, SCAF8, RAB5IF, RNF152, AXIN2, ZDHHC23, GSDMA, POLA2, AMIGO1, SLC39A3, FAM135A, POU3F2, NFAT5, CCDC93, LYRM2, PIPOX, STK32C, DCDC2, PKP2, RC3H1, HLA-DMA, MDFI, PEBP1, COX17,
KIZ, PARP15, DCTPP1, PABIR2, ABCC9, DICER1, RAB7A, ZAR1L, CDC37, HVCN1, HNRNPUL1, IGF2BP2, NPTXR, TMX1, TIGD7, RAB34, AOX1, BCL7B, SLC43A1, TNFSF13B, GLIS1, GRIK1, SPATS2L, SLFN5, SULT1C2,
TMEM167B, VIRMA, PCED1A, ZMYND11, COQ9, STAT1, DDOST, NPHP1, PDK1, FLOT1, INTS1, PAFAH1B3, BRI3, RAPSN, CTRB2, JKAMP, BATF3, EBNA1BP2, WHAMM, PPM1J, CTTNBP2, FEM1A, CDK7, PRKCSH, SUGT1,
MEX3B, BCAR3, SSPN, PCDHB10, NUCKS1, NUDC, TBL1X, ANGEL2, MED12L, ODF2L, NEK6, LSR, SRSF11, DRD4, AFF1, TRBJ2-3, OTOP3, GATAD1, C6, CYP2R1, C8orf88, SNRPB, PRICKLE2, DNAJB5, CKAP5,
SPATC1, ZCWPW2, PJA2, PLEKHG4B, PRKD3, TAF4B, PHC3, SLC16A11, KRIT1, ST6GAL2, SP3, CCT6A, GGT1, RMDN2, PDE7B, ZNF304, FBXO28, SCUBE1, IL10, ZNF624, FBXO30, SAG, ANGPTL6, RBMS2, GTF3C5,
ZNF441, YIF1B, SOAT2, FCRLA, PLA2G7, HS1BP3, MAP3K2, COQ8B, FKBP7, TRAJ42, UNC119B, NPAS3, NANP, OR7A5, LCE1B, NGRN, BRI3BP, KCNJ9, LUC7L2, SGCB, ZNF791, RBM19, RPS6KC1, AQP7, ZNF117,
CUL5, HSBP1, ATP2B4, SLC15A4, CYP4F12, KATNIP, ITGA7, ELOVL1, ITPRID2, ZC2HC1C, ARPC2, SNRNP200, NDUFA8, MARCHF8, LSM1, ARHGAP8, USP6, PINLYP, SNRPB2, MMACHC, MORN3, NEK5, SCGB1C2, IGFALS, CUBN,
CPTP, PAPSS2, PHLDB2, RAB4A, BIRC7, TSR2, NOP56, GTF2H4, SLC6A2, EMP2, DGKQ, GRM4, RAE1, TMEM69, CYB561A3, LRRC14B, RPL39L, TFEC, YBX1, USP45, DYNC1H1, ZNF774, CSF3, TYK2, SNX5,
ZNF683, CTSA, SNN, CACNA2D3, METTL9, RPL24, SDR39U1, NRDC, TMEM168, SULT2A1, LEFTY1, ATOH8, ITIH4, RND1, PCNP, CEP43, UGT2B4, ALOX5, TOE1, ZSCAN29, PKNOX1, IFI6, TMED7, HPCAL4, MT-CYB,
CCDC134, SAAL1, SCRN3, PCMTD2, CPN2, CD109, KDR, MADCAM1, PTAR1, UBA1, SH3BGR, CD99L2, ANKRD50, FRMPD1, PDE4C, SPPL2A, RUBCN, NDUFB10, TTC7B, ESYT2, FAM167A, IZUMO2, SIRT3, FGF7, GIPC1,
CITED1, MYL5, ATPSCKMT, SLC35B3, C5AR1, LMAN1L, EME1, CEMIP, DHX34, FBXO39, DCBLD1, PPDPF, SLC15A2, SLAMF1, KHDRBS1, HES5, DUS4L, LDLRAD4, DERL2, ARHGEF11, RASGEF1A, DGCR8, SNX14, ZNF684, ATRAID,
H2AZ1, CCP110, NPR2, ESD, ZSCAN25, SUCLA2, TTC39B, HSPB8, HEY2, TMED2, DUSP12, ZNF98, GSAP, TMC4, ANK1, CDC123, DYNC2I1, TRMT1, ARSL, FBXO22, SLIT2, ACADVL, AGGF1, SERPINF2, KIN,
PLXNC1, BLVRB, ZNF83, KRT19, SLC1A6, BABAM1, RUVBL2, KIFAP3, AATF, ACTL6B, HCN3, DCP2, SSTR3, PRIM2, CEP112, MYLK3, NKG7, IPO7, ZNF705A, SNRK, KCNJ4, GARIN5B, GGT5, IGF2R, CHMP5,
CNNM2, STRBP, TNFSF12, TMEM54, ZNF473, R3HDM4, MAIP1, PPP1R10, SNAPC4, FERRY3, TASL, RCL1, CPNE4, ERVMER34-1, FITM2, DDX27, PRRT1B, ITK, SLC22A10, ANTXR1, AFF4, FBN1, P2RY1, NIPAL1, PTPRN,
IL7R, CCDC126, TMSB4X, DDHD1, ARHGEF18, ZNF781, PDAP1, CHEK2, TPGS1, SNF8, INMT-MINDY4, PRPF39, IGHG1, MKX, SHLD1, MUC1, LAMA3, LIMK2, ZNF691, CUL7, TTLL5, NECTIN4, NPR1, ETV1, CEP70,
ACSBG2, TMEM255B, CT62, BRD7, MINDY3, UBE2L5, PAPOLB, PRKG1, EHHADH, MATCAP1, PLIN3, PANK4, SOX9, HSF2, RBM12, IFRD1, TMEM213, L1TD1, SLC44A2, AMFR, SLC67A1-AS, YWHAE, IGLV5-37, KMT2C, RXRA,
BPIFB6, GCLC, SH3BGRL, ZNF223, RADIL, CC2D1B, NEK4, C3orf36, TBC1D9B, GVQW3, CCR5, BRICD5, PCDH12, DNAJC25-GNG10, FER, C17orf113, PI4K2A, ZNF44, NCAPH, ZNF574, ZNF543, SRD5A1, RAD51D, MYSM1, PRAM1,
DUSP8, GPALPP1, WFDC3, PPID, MBNL2, BECN1, MRPL19, AP4B1, C2orf42, CNKSR1, ACBD7, CCN4, LMX1A, RNF227, PDLIM7, PLEKHH3, SIAE, EIF5, SLC10A1, OSBPL5, CYYR1, RHOC, TWF2, GNB1L, IL1R1,
PTP4A1, ZAP70, CFH, F11, PMPCB, SPTB, HIP1, USP30, ATP2A1, EMG1, PTGS1, PRICKLE4, ITGAE, NGFR, NXPE3, AHSA2P, CACNA1H, ZNF486, HIBADH, ANXA7, POU6F1, MPPE1, MTMR9, TMEM239, NFKBIA,
TTLL4, CKS2, PRUNE1, ATP5PF, MAP4K1, A2M, HSD3B2, HPR, SLC39A6, LRRC57, LYSMD4, RPL7L1, CA9, SHCBP1, C1QL4, SCGN, SLC25A5, MXD4, UNC93A, ZFP57, MYDGF, NDUFV1, ADISSP, DDX60, DUSP22,
TTLL13, PTPMT1, CDC42BPB, CABLES1, CLDN5, AKAP13, SMARCB1, IL6R, SNX11, C4orf50, DRG1, DHPS, GNG7, TMEM94, CXCL13, GMFG, RAPGEF4, EEF2KMT, GLB1, NRIP3, CFAP96, INF2, RRBP1, LARP1B, BORA,
PTP4A3, TDO2, SRSF10, MAEA, RGS7, LBR, FKBP1C, ZBTB43, BSCL2, PLXNA1, SLC43A3, RAD54L, PLAT, ELMOD3, GP6, SIM2, EIF3E, KCMF1, RRAS, STING1, H2AJ, TOMM6, NUDT5, RABGAP1L, THSD8,
MRGPRE, TMEM106A, COMMD4, MGAT2, CPA1, POP1, CD38, ZNF445, ADM, CNTNAP1, DOCK9, NDUFS4, CYTH4, GET3, PPIL3, LMAN1, SACS, DYNC2LI1, HTRA2, MAPK12, CREB5, TRAV41, C4orf46, UBFD1, SOX18,
BTBD9, VSTM4, DKK2, ZNF512B, KIAA1549, DESI2, GLIS2, KIF21B, MRPL1, RESP18, TMA7, STXBP3, AGPS, TCF3, XIAP, FUCA2, SLC1A2, MAFG, PNPLA3, SLC6A6, TMEM106B, EPHA10, PEG3, SPOPL, ARPC5L,
PACRGL, LATS1, ZNF839, PLXNB2, SBNO1, NPM1, LIN28A, WDR74, PRR15, DHX29, NLN, RGPD3, TSC2, CAT, SMARCD1, SGF29, CLK4, GTF3C4, HAPLN4, KLF15, RFX7, SLC30A5, CNOT6, RPS27, ZNF880,
CD300E, CYB5D2, TRAJ10, CSHL1, ACTR1A, SMOX, RCOR2, WDR48, RPS17, GPC6, TGFBRAP1, SCCPDH, ACAA1, C12orf76, CCDC8, GML, EMX1, CGAS, SLC7A7, FREM2, SAMD3, SGCZ, ZMPSTE24, TRIM60, TMEM248,
TCAP, SELL, POLDIP3, KCNQ5, GPLD1, SPRED1, NOTCH1, SEC11C, PHYHD1, DPP3, DNAJB4, SMC6, CAMK2N2, MAP3K11, WDR89, PYGB, TEX2, TMEM127, KCNB2, PLCXD1, FAM111A, LRRC8B, SLC29A3, MMP11, KLHL26,
RALYL, FBXL20, DCAF10, PTP4A2, DMRT1, MSH2, MYO1F, ZDHHC1, PPWD1, CHTOP, MSTO1, PRR22, NOX4, ZNF302, MT-ND3, LETM2, CEP128, CXorf66, RLF, MUCL1, SH3BP5, SFPQ, ARMCX2, CIMIP5, SCP2,
PROSER1, HEXIM1, ZMYND10, DMTN, HM13, RABEP2, ZNF800, NAA16, CYP4A11, GFOD1, PECAM1, IGLV4-69, KAT6B, SLC17A1, PPT1, EIF4ENIF1, LPCAT4, PEMT, IRAK4, BAG2, TSPAN15, HPCAL1, ATP9B, ATP2A2, SEPTIN9,
KHDC1, LRRC14, THOC7, ELOA, ENSA, POLG2, ZPR1, VWA1, AARS2, TMEM219, TCEANC, PAEP, SPTBN1, NRP1, LYPD4, JHY, SFXN3, NKAPD1, H2BC26, ECHDC1, LONRF1, THPO, TSPEAR, MBNL1, C11orf91,
HSPBAP1, LDHA, KCNH2, VGF, TELO2, DACT2, CLDN12, PIMREG, NUMA1, RPS28, PNKD, VPS28, JAZF1, ANXA11, SLCO4C1, RHEX, TNFRSF6B, ANKRD26, ETNPPL, SLC25A34, PCNX2, RBM10, FBXO43, IGFBP1, GSTO2,
NMT2, SCGB2A1, CIBAR2, EIF2B3, PHAX, SLC4A10, ADAMTS17, FASN, GOLT1A, STYXL1, ZDHHC24, EEF1A1, DNAJA2, SCYL3, GPX3, NOLC1, BAX, VPS41, TMPRSS9, IFT140, IFT70A, PLSCR1, FBXW7, PAXBP1, TTC28,
OAS3, B4GALT7, IQANK1, TNFSF10, SPATA13, CMSS1, FAF2, IQSEC1, NFIB, PALMD, MIB2, NOL9, ALDH3A1, EBF3, OVOL2, PARD6B, SIRT2, MTX1, CYP24A1, BIVM, BCCIP, RPRD1A, CCNB1IP1, PGM3, GOLGA7,
CORO2A, SLC25A3, SLC25A25, IQCN, TRPM7, BIRC6, WRAP53, RFC2, DESI1, SLC30A4, USP2, DPP9, PTPN1, TRIR, NPL, S100P, ENTR1, INMT, TSPAN8, CES5A, MAPK11, DSG2, MPHOSPH8, MRPL57, NRGN,
FUBP1, RNF34, CHRNA5, INTS7, TEX9, APBB1, KIF19, TMEM221, JARID2, CAPZB, ARMCX5, CASS4, PIP5KL1, CCDC140, UXS1, RALA, CYSTM1, EIF3A, IER2, VPS37A, ANKS3, HYOU1, TJAP1, MGST1, PPP1R17,
ADRA1A, MINDY1, FANCD2, GMIP, ZMAT1, RELCH, ZNF350, ZC3H3, PCM1, MT-CO2, ADAMTS14, DHX37, PGAM5, SIGMAR1, TMED9, ZBED11, EYA1, TSLIG1, APMAP, TTC12, DIP2C-AS1, NBPF12, RPS27L, IFITM3, LINC02914,
MT3, UGT3A1, COX19, MTMR4, ALOX12B, LOXL4, RAB3GAP2, PHGDH, COMMD7, ARMC5, HRG, ERCC6L2, POLR2F, NAT9, SCAMP1, COMMD3, TMEM200B, SSR4, ARHGEF4, MRPS16, IL15, PUS7L, CHERP, TRBV14, LRRK1,
MRPS7, DONSON, EHF, PHTF1, CELF4, ARF3, SLC17A2, ZNF438, MAT2B, SENP6, SLC38A11, XRCC2, ARHGAP11A, RGSL1, ACTN1, GPN1, DCXR, UNG, IGLJ6, CPEB4, SLITRK3, KLK7, DHFR2, SMIM7, NAT8,
STX8, SUMF2, VHL, PSKH2, ELAVL4, RPIA, SSR2, TBC1D30, CCNP, DYDC1, DHDH, ATF5, GALNT7, EXOC1, MOCS2, POMC, ANKRD13D, SCN3A, CRLF1, EFL1, UBE2K, UBAP2L, MND1, CLU, EXD3,
DUS1L, PSMD8, SPPL2B, UBA52, SMARCA2, VWC2L, CD33, PCGF3, ACSM2A, ADTRP, TSLP, FLCN, SLC25A45, CXCR4, ZNF664, SGCA, PDE3A, MRPL35, CAMSAP1, GSTT4, ATG4C, MT1X, PAK3, ABCG2, PFKL,
ART3, USP16, SCLT1, RNASEH2B, PARS2, BST2, GARS1, DENND2B, TBX5, MRC2, DMC1, MEF2C, CLEC12B, C5orf15, FAM219B, PHF19, GCC2, ZFYVE26, GYPC, TMEM220, CDK12, ZNF490, MAOB, UVSSA, CNOT2,
CCDC47, BLOC1S6, NMRK2, MAGT1, KIF9, RNF213, SLC18B1, ABCB7, MBOAT2, TRAV40, WDHD1, WNT3, PPM1H, RNF44, RFPL3, SCARB1, TMEM203, MMP7, PLEKHG5, GTF2A1L, HECTD3, HMHB1, GPR37L1, NEXN, PRPF8,
C8orf82, FAT3, UTP18, OFD1, TIMM9, PARP8, HDAC3, NQO2, LEMD2, SMIM24, THAP9, AGMAT, PAF1, CFI, CXCL17, SMC1B, ZDBF2, KCTD6, SLC6A11, GINS2, RIMS2, TMEM38A, CENPI, C14orf132, TMEM78,
RERG, CLEC17A, SCHIP1, EXOC3L1, GLTPD2, ALDH1A2, GABRB1, RBM46, ARHGEF10, EGFLAM, ACOT12, UQCC1, CCNB2, MAL2, STYXL2, SPIN1, CD300LF, SLC13A3, R3HDM2, ZBTB9, FAM186B, PSMD5, ACOT7, DTNA, ZNF7,
ZNF366, RBM23, ZNF425, IGF1, VAMP4, HSD17B8, ADAM10, MAGEH1, PHF10, POLE4, TTK, VPS26B, HECTD4, TRAPPC6A, TJP2, TPD52L2, UBE3C, TRIM67, NKIRAS2, STXBP5L, UGT1A7, UTP3, POMGNT1, C1orf21, CAMK2G,
ADNP2, TMEM50A, RPS6KB2, TBC1D8B, TLR9, SIKE1, UHRF2, SVBP, SYT14, ZNF141, QPRT, TRDMT1, NPHS2, CPXM1, FUS, SRPX, ZNF555, SNX24, LDHB, GNB5, CAMKMT, ZNF589, ZBTB34, TMEM18, PROS1,
NUSAP1, DNAAF4, EMX2, KCNMA1, SRP68, LIPT1, AVL9, TRIM24, FAM182B, PER2, SPIN2B, KCNT1, SPP1, PDIA3, TDG, DNAH7, SLC25A35, CCDC85B, SPATA2L, WBP2NL, ASAH1, TDP1, UNKL, TPR, FAM217A,
DOCK7, STK24, MEIS3, NOD2, APLP1, LMNTD2, HBS1L, ANKRD29, GREB1, INSYN2A, C22orf46P, ITPKB, ANKRD55, GSK3A, PRKAB1, ZNF410, VWA3B, TUBGCP6, CHODL, NISCH, KIF4B, MYO1H, ILF3, RPL13A, SP1,
DGKI, MLF1, EHD4, ATG2A, CRAT, CDH8, PICK1, FAM149B1, RPP38, APOA1, ZNF546, SPEN, CSTF1, TMC1, IFI27L1, HOXB2, FAM227B, KCNH4, FHDC1, ZYG11A, TIGIT, TMEM209, ZNF639, PDE5A, ZNF506,
OSR2, KCTD15, FXR2, IKZF1, MCMDC2, CDH24, FAM91A1, MYNN, ENDOV, RLIG1, SLC22A16, DPYSL5, MAN1B1, ADAMTS13, TSTD3P, MICOS10-NBL1, RNF43, LRRC71, COMTD1, COX8A, NHS, CD40, USP17L24, MVK, RBP4,
METRN, DIPK1A, CST3, PTPN11, THAP7, ADGRE2, HLA-F, FUNDC2, DPY19L4, C2orf15, CRTC2, SNX30, TRANK1, CHMP3, DIP2A, PSMC3, DAGLB, PCDHGA11, MAPK8, CX3CL1, TRGJP2, AXIN1, CCDC97, MYOF, SUSD3,
CNPY2, SRP72, PHYHIP, RWDD2B, SGMS2, CNIH4, INO80, WDR64, TMEM278, NBPF3, JRK, FN1, RRP7A, C19orf38, MRI1, MAMSTR, TAF2, FKBP4, CCNDBP1, UPF3A, SUOX, ABI3, BCL2A1, PRKAB2, ZNF71,
ANKS4B, DNLZ, CPVL, DYDC2, UNC93B1, C14orf93, HNRNPL, ZNF430, SLC25A36, RABL2A, ITPRIP, BMP7, GDF2, TMEM217, YY1AP1, MMP10, ALDH1L2, ZNF567, ATP1B3, BICRAL, RGN, PSMG4, SSH2, TRNAU1AP, STIP1,
TNK2, RANBP3, RAB8A, RABGAP1, EHD3, TRIM23, THUMPD2, ATP6V1F, NLRC4, SAMTOR, CLCN3, TRAFD1, PPP1R16A, SIRT4, PLK1, EDARADD, EFHC1, CAB39L, IMPACT, PAAT, TRIOBP, ZDHHC6, CLDN9, YPEL2, GABRB3,
PTHLH, CDC7, IP6K1, GLRA1, LAPTM4A, SMAD3, ARAF, ABRAXAS1, ADCY1, ATP13A2, PRRT2, SMARCE1, ALK, MVP, TIMM29, SPAG17, FAXC, IRX3, FGFR3, SHC1, ZSCAN2, TENT5A, DUSP13B, CAPS2, ADD1,
GRN, DTWD2, ASB14, RABL6, TBCB, ADAMTS16, VSIG8, KCNH8, ZNF20, MYH7B, LHX1, NAGA, NUDT16, ZNF835, ATCAY, TNRC6B, SLC12A9, RIDA, LRP11, RHOJ, SYNPO, PWWP2A, FLI1, RILPL1, RAB9B,
IL17RD, ITIH3, HERPUD1, PDP2, LOXL3, FAM114A1, SCAMP2, PGM1, PTPN9, C1QTNF6, PGR, PIH1D2, NAA20, TRPC1, EFCAB5, FAP, WNT9B, RIN3, HAS3, KAT8, ENPP1, DHX16, APOBEC3A, NIBAN2, DDRGK1,
DSCAM, MICOS13, PPP1R21, XRCC3, KHDC4, SLC5A9, SLC7A5, NPHS1, AFF2, OTC, SLC1A1, CHMP4B, SATB2, SERTAD2, ZNF322, HAUS4, SLC26A9, RABL3, FCHO2, ACVRL1, DECR1, SAA2, POLK, ITPKC, CELA2B,
EIF4H, RABGGTA, IFT80, VASH2, NENF, TTYH1, IREB2, TRBV12-5, KDM3A, ZNF17, GGPS1, HLA-DPA1, RASIP1, MXD3, YPEL3, AAAS, SLC30A2, ARAP1, ZSCAN18, DCAF4, SPRYD3, MAD2L2, TMEM60, ALDOA, ANGPTL2,
UBE2G2, CSNK1G2, JAK1, VSTM2A, MEGF9, MYO9B, RNF20, CENPT, TRIM5, GDF5, DAAM1, PSD3, ZNF517, FAM117A, EFHB, IRGM, PDE1B, ADAM18, HHLA2, SPARC, FKTN, TAMM41, DUS3L, PGGT1B, TMEM156,
PRDM14, CEBPA, LIFR, LZIC, JPH4, ZBTB17, RBM24, KRT72, PCOLCE, DCAF1, ZNF416, EP400, N4BP2L2, ELL, LTBP1, ZNF92, MRPS2, PPP1R37, ARHGAP4, ZNF623, NDRG1, WDR3, FAM240A, ATXN7L3, CC2D1A,
EIF3B, CLOCK, MAN2B2, GATA6, CLIP2, VRK3, IL17RB, IL21R, FBXL13, GJA3, CDCA5, DENND4C, FABP6, CTSD, JMY, ERI2, PIGW, SYDE1, B3GNT8, IFNA14, CDH7, DNAJC10, DORIP1, CPT2, ZNF146,
GPR17, ELL2, ETS1, MAFB, VASH1, PTGES3L, NOVA1, CACFD1, SCG3, ATP8A1, BAZ2A, PEX11A, KRT5, PUSL1, CFAP90, PIK3AP1, C8orf76, EGFL8, HIPK3, GTF2IRD1, CEBPG, ANKAR, E2F8, CFAP74, TSG101,
FUT4, METTL3, RND3, NFE2L1, IRAK2, CDKN3, SPATA3, ZNF620, SAA2-SAA4, PRKAR2B, SCNN1D, SLC16A13, TRAV26-1, IGLV9-49, WDR46, KLHDC7B, TC2N, PTGDR, TGM5, DDIT3, RIPPLY2, CSNK2A2, GPR18, NANS, ALOXE3,
NABP1, ALG13, DCAF8, RIOX1, ITGAX, BMP1, LASP1, PARP10, PLA2G2A, THAP5, ITGB3BP, USP1, ZNF821, ANKRD30A, NTMT2, PPARGC1B, GSE1, TMX3, TRIM26, RNF38, LRRC28, HIPK2, CAPG, USF2, ZNF341,
HMCN1, MCF2L2, APBB3, TRPM8, GOLGA3, FBXO6, NIPSNAP1, LAMA5, DIO1, ZNF587, CYP27A1, ID3, CSKMT, ZFTRAF1, HDAC9, ARHGDIA, ALDH1A3, DPF2, LRRC1, ATP6V1G1, ZNF30, LUZP1, ARHGAP25, ANXA2, CENPU,
DPP4, SLC7A6, ZNF805, C1orf146, HSD3B7, PROX1, LACTBL1, IL32, MED31, NR5A1, ATP5PO, STMND1, UPF3B, CDHR4, WDR59, LRRC75B, SDHAF1, EGR1, CAMLG, LGALSL, SPMAP2, RSU1, CTDNEP1, KLK6, CSNK1D,
MORC2, CLCNKA, ATP2B2, SMIM19, TENT5B, UTS2R, DUSP2, BCAT2, ATP2A3, ZCCHC8, GLYR1, HADHB, EGR3, CSTB, ZNF564, ERICH1, SHISAL1, TMEM131L, PTH1R, OR10H1, TNNI1, ETFA, RAB3C, DCLRE1A, CHCHD2,
HBQ1, F2, TSEN54, GLYCTK, ROMO1, NR2E3, SPATA31G1, TMEM50B, SPATA46, KDM5B, DCSTAMP, HELLS, KRT79, BBS9, IL25, SPTY2D1, ONECUT2, HDHD2, ZBTB4, UQCRH, LRTOMT, HAAO, WDR47, C16orf46, SSBP4,
CEP97, ANKRD31, EPHB1, PFKFB4, CHD1, SERPINB9, TTLL9, SLC35A1, SDE2, SFRP4, LRRC2, LAIR1, ATP6V0A4, MARF1, CA13, ZDHHC17, LRRC75A, CNNM4, CHID1, TCP1, TPCN1, MARVELD3, TBATA, ZNF565, NKRF,
STX2, SNAPC2, ALAD, TMIE, ENOSF1, NSMCE2, FBXO21, MAPRE1, CAPN2, POPDC2, SOX5, TOP3B, ART5, RUNDC1, PDCD6IP, YIPF1, SESN2, CD274, RPL15, SFR1, AHCYL2, KLHDC8A, PPA1, ACOT9, HMGN1,
LSM4, SEC24A, RGS2, ABCB6, ABCC1, ZNF790, ZNF100, CYP2C19, HSD11B2, ERMAP, MCM8, C1orf53, SLC12A7, KDF1, SLC4A4, COL7A1, RBMX2, TTC1, NCAM1, CA4, PPFIBP1, CP, TMED6, NRN1L, GBP7,
IPO13, TATDN2, RASGRF2, SPATA32, SUGP1, QTRT1, NT5C3A, WDR41, PRDM8, NELL1, NUDT3, ALG1, CD53, C1orf54, ERMARD, CDK16, WT1, MYLK, MACROH2A1, RAP1GDS1, SPACA1, AHR, TTC31, RERGL, CLN5,
LMO7, PCDHGB6, CRHR1, TMEM205, SLC14A1, UNC119, FERMT2, UQCC4, LOX, ADAMTSL4, ADCK1, OPN3, RAB43, CYC1, ARRB1, POPDC1, AZIN2, PRRX1, LRCH3, EXOC3, BIN2, TP53BP1, CPS1, KANK2, SLC47A2,
ZNF527, IGDCC3, ATF7-NPFF, TOP6BL, ATP11C, SERPINA3, FLVCR2, FAM156A, TBX6, ANK2, MT-CO1, SEPTIN5, PGK1, DNAH11, IFITM10, TRAP1, ADAMTS4, ORC2, MISP, BAZ1A, NT5DC3, CARD10, CHAT, RECK, CPSF4L,
E2F4, TLCD3B, ACIN1, FGF18, HSD17B1, CBX1, RPS14, CLK2, SNAPC1, GLT8D1, SRSF5, HIKESHI, DNAH1, SMARCA4, SLCO1B1, ZCCHC2, CENPX, RD3L, AMACR, ZIC4, CNTFR, DHX57, MARCO, RGS12, CADM4,
DGKD, RAPGEF3, C21orf91, ZNF770, SLC3A2, YARS2, SANBR, LARGE2, ARMH1, IGLV1-47, MCTP2, ADA, XRRA1, ABCE1, ARMC12, TRAJ52, CCDC9B, LAYN, ARSB, CDK8, LRRC8E, HINT2, CCDC102B, RNF181, FLVCR1,
NEIL1, CPHXL, SYT5, G3BP1, IGFBP5, ABCC3, CD164, SIPA1L3, PAX9, P2RY12, MORC3, TEKTL1, PIGO, UBA6, MATN2, MECR, MARCHF3, PSMB10, CAPRIN1, MFSD12, ZNF529, CADPS2, RSRC1, ATP6V0C, CIDEA,
RAPGEF6, GOLGA1, SLC45A2, POLRMT, PGBD4, TRIM52, CUZD1, MYO15B, EIF5B, MTG2, PDE2A, WASHC5, CCDC87, DCAKD, FHIP1A, ZFP69, PLA2G12A, SMAD5, C19orf53, NOP2, C5orf58, GCFC2, TIMM21, TMEM101, TMEM87B,
HSD17B2, CCDC85C, HNRNPAB, EMID1, DCAF15, POLR2I, CWF19L2, GIMAP6, MCEMP1, UBTF, TMTC2, PBLD, TRIB2, MRPL10, LIMCH1, RPS4Y1, TMEM129, SEMA5A, TMEM11, MYH11, PSME3, HABP4, ZNF512, SRGAP1, MRPL11,
XRN2, EIF4A1, LPXN, FBXO45, USP7, COX6B1, FAM222B, STX5, TOP2B, SMURF1, GIGYF1, TSPAN10, AFF3, COL1A1, SRRM1, GNA13, RAD51AP2, TAF12, FRY, LRGUK, BPTF, LRRC7, TMEM14C, TM2D1, LSM11,
LEF1, PRDX6, TNIP3, MEI1, GNMT, RUNX2, CREBBP, CHCHD6, H3C1, DNAJC24, METTL1, HMGXB4, SNUPN, FBXO46, ASPSCR1, MOAP1, GPAA1, CD74, LY6E, OR5I1, TRIB1, SLC38A1, RAB37, RPE, CATSPER4
